Factor: ZBTB42 (zinc finger and BTB domain containing 42)
Organism: Homo sapiens
Source: GTRD 20.06 (part 3 of 3)
Method: at least one ChIP-seq meta-cluster of the factor in the promoter, -1000 to +100 bp from the transcription start site

Bound genes, continued:
NUP155, NUP214, NUP43, NUSAP1, NUTF2, NXF1, NXN, NXPE3, NXPH3, NXPH4, NXT1, NYAP1, OAF, OASL, OASL2P, OAT, OBSL1, OCIAD1, ODAD4, ODC1, ODR4, OFD1, OGA, OGDH, OGFOD2,
OGFRL1, OGG1, OGT, OIP5, OLFM2, OLIG1, OLIG2, OLMALINC, OMA1, OPRL1, OPTN, OR10AE3P, ORAI1, ORC3, ORC4, ORC6, ORMDL3, OSBP2, OSBPL10, OSBPL1A, OSBPL5, OSBPL6, OSBPL7, OSBPL8, OSBPL9,
OSCP1, OSER1, OSER1-DT, OSGEP, OSGIN2, OSR2, OST4, OSTM1, OTOF, OTULIN, OTULIN-DT, OTULINL, OVCA2, OVGP1, OVOL2, OXCT1, OXSM, P2RX7, P3H2, P3H2-AS1, P4HB, PA2G4, PAAF1, PACC1, PACRG,
PACS1, PACSIN2, PACSIN3, PADI2, PAF1, PAFAH1B2, PAFAH2, PAICS, PAIP2, PAK1IP1, PAK3, PAK4, PALLD, PALS1, PAM, PAM16, PANK1-AS1, PANK2, PANK4, PANO1, PANX1, PANX2, PAPLN, PAPSS1, PAPSS2,
PAQR5-DT, PAQR8, PARL, PARN, PARP10, PARP14, PARP2, PARP4, PARP8, PARP9, PARVA, PARVG, PASK, PATL2, PATZ1, PAX2, PAX6, PAXBP1, PAXBP1-AS1, PBK, PBX1, PBX1-AS1, PBX2, PBX4, PBXIP1,
PC, PCBD1, PCBD2, PCBP3, PCDH1, PCDH19, PCDH9, PCDHA10, PCDHGA11, PCDHGC3, PCED1B, PCF11, PCGF1, PCID2, PCIF1, PCMT1, PCNP, PCNX3, PCNX4, PCNX4-DT, PCOLCE, PCOTH, PCSK1, PCSK2, PCSK6,
PCSK6-AS1, PCYOX1L, PCYT2, PDCD10, PDCD2, PDCD4, PDCD5, PDCD6IPP2, PDCL, PDCL3, PDE11A, PDE1B, PDE4A, PDE4B, PDE4D, PDE4DIP, PDE5A, PDE6D, PDE7A, PDE8A, PDGFA, PDGFA-DT, PDGFB, PDIA5, PDK3,
PDLIM3, PDLIM7, PDSS2, PDXDC1, PDXK, PDXP, PDXP-DT, PDZD11, PDZD2, PDZD7, PEAK1, PEBP4-AS1, PECR, PEDS1, PEDS1-UBE2V1, PEF1, PEG10, PELATON, PELO-AS1, PELP1, PELP1-DT, PEMT, PEPD, PERP, PES1,
PEX10, PEX12, PEX14, PEX3, PEX6, PFKFB3-AS1, PFKFB4, PFKM, PFKP, PFN2, PGAP1, PGBD1, PGBD4, PGBD5, PGCKA1, PGD, PGF, PGM1, PGM2, PGM3, PGPEP1, PHACTR2, PHACTR3, PHACTR4, PHAF1,
PHAX, PHB1, PHB2, PHF1, PHF13, PHF21A, PHF23, PHF3, PHF5A, PHF7, PHF8, PHGDH, PHIP, PHKA1, PHKA2, PHLDA3, PHLDB1, PHLDB3, PHLPP1, PHLPP2, PHOSPHO1, PHPT1, PHYH, PHYHD1, PI4KA,
PIAS1, PIAS3, PICART1, PIDD1, PIERCE2, PIGG, PIGL, PIGM, PIGN, PIGP, PIGQ, PIGV, PIGW, PIGX, PIH1D2, PIK3AP1, PIK3C2A, PIK3C2B, PIK3CA, PIK3CA-DT, PIK3CD, PIK3R1, PIK3R4, PIK3R5, PIK3R5-DT,
PIKFYVE, PIM1, PIMREG, PIN1, PIN4, PINX1, PIP4P1, PIP4P2, PIP5KL1, PISD, PITHD1, PITPNB, PITPNC1, PITPNM2, PITRM1, PITX1, PITX2, PITX3, PIWIL4, PJA1, PJA2, PKD1L2, PKIA, PKIG, PKM,
PKMP3, PKN2, PKP2, PLA2G15, PLA2G4A, PLA2G4C, PLA2G4E-AS1, PLA2G4F, PLA2G6, PLAT, PLAUR, PLBD2, PLCD3, PLCG1, PLCH1, PLCXD1, PLD1, PLD3, PLD6, PLEKHA6, PLEKHA8, PLEKHF1, PLEKHF2, PLEKHG1, PLEKHG2,
PLEKHG3, PLEKHG4B, PLEKHG6, PLEKHH1, PLEKHM1, PLK3, PLOD3, PLP1, PLPBP, PLPP1, PLPP3, PLPP6, PLPPR1, PLRG1, PLS3, PLSCR1, PLXDC1, PLXNB1, PLXNB3, PMAIP1, PMEL, PML, PMP22, PNISR, PNKD,
PNKP, PNLIPRP1, PNMA2, PNMT, PNO1, PNPLA6, PNPLA7, PNPLA8, POC1B-GALNT4, POC5, PODXL, POFUT3, POGLUT2, POLDIP3, POLG, POLH, POLI, POLK, POLL, POLQ, POLR1C, POLR2B, POLR2F, POLR2F-AS1, POLR2I,
POLR2J4, POLR2K, POLR3A, POLR3B, POLR3D, POLR3G, POLR3GL, POMP, POMT2, POP1, POP4, POR, POT1, POU2F2, POU2F3, POU6F1, PPA2, PPARGC1B, PPAT, PPCS, PPFIBP1, PPFIBP2, PPHLN1, PPIB, PPIG,
PPIL6, PPM1A, PPM1D, PPM1F, PPM1H, PPM1J, PPM1K, PPM1K-DT, PPM1L, PPM1N, PPOX, PPP1CA, PPP1CC, PPP1R11, PPP1R12A, PPP1R12C, PPP1R15A, PPP1R16B, PPP1R18, PPP1R37, PPP1R3D, PPP1R3E, PPP1R7, PPP1R9B, PPP2CA,
PPP2R2A, PPP2R2B, PPP2R3B, PPP2R3C, PPP2R5A, PPP2R5C, PPP3CA, PPP3CA-DT, PPP3CB-AS1, PPP4R3A, PPP5C, PPP5D1P, PPP6R2, PPT1, PQBP1, PRADC1, PRCC, PRCD, PRDM10, PRDM2, PRDM4, PRDM6, PRDX1, PRDX2, PRDX5,
PREB, PRELID3A, PRICKLE2-AS3, PRICKLE3, PRIM2, PRKAA1, PRKAB1, PRKACA, PRKACB, PRKAG2, PRKAR1A, PRKAR2A-AS1, PRKAR2B, PRKCB, PRKCD, PRKCE, PRKCH, PRKCQ, PRKCQ-AS1, PRKCZ, PRKD3, PRKDC, PRKN, PRM3, PRMT1,
PRMT2, PRMT2IP, PRMT5, PRMT5-DT, PRMT9, PROCA1, PRODHLP, PROKR1, PRORP, PROSER1, PROSER2, PROX1, PROX1-AS1, PRPF18, PRPF31, PRPF38B, PRPF40B, PRPH, PRPSAP1, PRPSAP2, PRR14, PRR14L, PRR15, PRR3, PRR36,
PRR7, PRRC2A, PRRG2, PRRT2, PRRT3-AS1, PRSS16, PRSS23, PRSS48, PRTG, PRUNE2, PRXL2A, PRXL2B, PSD, PSD2-AS1, PSD3, PSD4, PSEN2, PSIP1, PSMB1, PSMB3, PSMC2, PSMD10, PSMD11, PSMD3, PSMD8,
PSMD9, PSME2, PSME4, PSMG1, PSMG4, PSORS1C1, PSTK, PSTPIP1, PTBP1, PTCD1, PTCH1, PTCSC2, PTEN, PTENP1, PTENP1-AS, PTGER2, PTGER3, PTGES, PTGS2, PTK2, PTMA, PTOV1, PTOV1-AS1, PTP4A1, PTP4A2,
PTPA, PTPN1, PTPN13, PTPN21, PTPN23, PTPN23-DT, PTPN4, PTPN6, PTPN7, PTPRD, PTPRD-DT, PTPRF, PTPRG, PTPRH, PTPRK, PTPRN, PTPRZ1, PTRH2, PUM1, PURA, PURPL, PUS7, PUS7L, PVALEF, PWWP3A,
PXDN, PXDNL, PXMP4, PYCR1, PYCR3, PYGB, PYGL, PYROXD1, PYROXD2, QDPR, QKI, QPRT, QRICH1, QSER1, QSOX1, QTRT1, QTRT2, R3HDM1, R3HDM2, RAB10, RAB11FIP3, RAB11FIP4, RAB14, RAB18, RAB1B,
RAB20, RAB21, RAB23, RAB26, RAB2A, RAB30, RAB30-DT, RAB34, RAB36, RAB3C, RAB3GAP2, RAB3IL1, RAB43, RAB4A, RAB4A-AS1, RAB5B, RAB5IF, RAB6A, RAB6B, RAB6C, RAB8B, RAB9A, RABAC1, RABGAP1L, RABGAP1L-DT,
RABGEF1, RABL3, RACGAP1, RACK1, RAD18, RAD51, RAD51-AS1, RAD51C, RAD54L, RAD9A, RAD9B, RAET1E-AS1, RAF1, RAG1, RAI1, RAI14, RALA, RALB, RALGDS, RALGPS1, RALGPS2, RALYL, RANBP1, RANBP2, RANBP3,
RANBP9, RANGAP1, RAP1GAP, RAP1GAP2, RAP1GDS1, RAPGEF3, RAPGEF4-AS1, RAPH1, RARA, RARA-AS1, RARG, RARS2, RASA1, RASAL1, RASD2, RASEF, RASGEF1A, RASGEF1B, RASGRP3, RASGRP4, RASL10B, RASSF1-AS1, RAVER1, RBBP7, RBBP9,
RBFOX2, RBL1, RBM18, RBM20, RBM3, RBM33, RBM33-DT, RBM34, RBM39, RBM4, RBM42, RBM45, RBM47, RBM48, RBM6, RBMS1, RBMS3, RBMS3-AS3, RBP1, RBP5, RBPJ, RBSN, RCAN1, RCAN2, RCBTB2,
RCC2, RCCD1, RCN1, RCN2, RCOR1, RCOR2, RCOR3, RDH10-AS1, RDH11, RDX, RECQL4, REEP2, REEP3, REEP5, RELCH, RER1, RERE, RESF1, REST, RETREG2, RETREG3, REV3L, REX1BD, REXO2, REXO4,
REXO5, RFC1, RFESD, RFFL, RFTN1, RFX5, RFX5-AS1, RGL2, RGMA, RGMB, RGMB-AS1, RGP1, RGS12, RGS16, RGS2, RGS3, RGS7, RGS8, RGS9, RHBDF1, RHCE, RHCG, RHEB, RHOB, RHOBTB2,
RHOBTB3, RHOC, RHOF, RHOG, RHOQ, RIBC1, RIDA, RIF1, RIIAD1, RILP, RILPL2, RIMS2, RIN3, RIOK2, RIOX2, RIPK1, RIPK4, RIPOR2, RIT1, RLF, RMDN3, RMND1, RMRP, RN7SKP11, RN7SKP110,
RN7SKP114, RN7SKP175, RN7SKP276, RN7SKP92, RN7SL153P, RN7SL2, RN7SL299P, RN7SL326P, RN7SL446P, RN7SL473P, RN7SL525P, RN7SL736P, RN7SL832P, RNA5SP21, RNA5SP481, RNA5SP78, RNASEH2A, RNASET2, RND1, RND2, RNF11, RNF111, RNF114, RNF121, RNF126,
RNF139, RNF139-DT, RNF141, RNF144B, RNF149, RNF150, RNF152, RNF167, RNF168, RNF187, RNF207, RNF216, RNF217, RNF220, RNF25, RNF31, RNF40, RNF43, RNF44, RNH1, RNPEP, RNPEPL1, RNPS1, RNU11, RNU2-2,
RNU4-2, RNU4-41P, RNU5F-1, RNU5F-8P, RNU6-2, RNU6-20P, RNU6-387P, RNU6-522P, RNU6-563P, RNU6-859P, RNU6-920P, RNU6-968P, RNU6ATAC34P, RNVU1-2, RNVU1-23, RNVU1-27, RNVU1-34, RNVU1-6, RNY3, RO60, ROBO2, ROBO3, ROBO4, ROCK1, ROCK1P1,
ROGDI, RORA, RORA-AS1, RP9P, RPA3, RPGRIP1, RPGRIP1L, RPH3AL, RPL11, RPL12, RPL15P4, RPL17, RPL17-C18orf32, RPL17P29, RPL19, RPL23, RPL23A, RPL23AP21, RPL23AP79, RPL24, RPL27, RPL27A, RPL36, RPP25L, RPP38,
RPP40, RPPH1, RPRD1B, RPRD2, RPS13P8, RPS15P2, RPS18, RPS19, RPS20, RPS26, RPS28, RPS29, RPS4X, RPS5P5, RPS6, RPS6KA1, RPS6KA2, RPS6KB2, RPSAP31, RPUSD1, RPUSD2, RPUSD4, RRAGA, RRAS, RRBP1,
RREB1, RRM1, RRN3P1, RRP1, RRP15, RRP1B, RRP8, RRS1, RRS1-DT, RSAD1, RSBN1, RSL24D1, RSPH1, RSPH1-DT, RSPH14, RSPH3, RSRC1, RSRP1, RSU1, RTCB, RTEL1, RTEL1-TNFRSF6B, RTF2, RTN1, RTN4,
RTN4R, RTN4RL1-AS1, RUBCN, RUFY1, RUFY1-AS1, RUFY2, RUFY3, RUNDC3A, RUNX1T1, RUNX2, RUSC1, RWDD1, RWDD2A, S100A10, S100A2, S100A4, S100PBP, S1PR1, S1PR2, SAAL1, SAC3D1, SACK1B, SACK1G, SALL2, SAMD10,
SAMD11, SAMD13, SAMD14, SAMD3, SAMD4A, SAMD4B, SAMD5, SAMD9, SAMTOR, SAPCD2, SARAF, SARM1, SARS2, SART3, SAT2, SAXO1, SAXO4, SAYSD1, SBDS, SBK1, SC5D, SCAANT1, SCAF11, SCAI, SCAMP1,
SCAMP1-AS1, SCAMP3, SCAND3, SCAND3-AS1, SCARB1, SCARF1, SCARNA13, SCARNA17, SCD, SCDAL, SCHIP1, SCIRT, SCN4B, SCN7A, SCN9A, SCP2, SCPEP1, SCRN2, SCRN3, SCTR-AS1, SCUBE1-AS1, SDAD1, SDC1, SDC3, SDCCAG8,
SDE2, SDHA, SDHAP3, SDHD, SDK1-AS1, SDK2, SDR39U1, SEC14L1, SEC14L2, SEC14L5, SEC16A, SEC1P, SEC22B, SEC23B, SEC31A, SEC62, SEC63, SELENBP1, SELENOK, SELENOM, SELENOV, SEMA3A, SEMA3C, SEMA3D, SEMA3E,
SEMA4B, SEMA4C, SEMA5B, SEMA6A, SEMA6D, SENP2, SENP3, SENP6, SENP8, SEPHS1, SEPTIN11, SEPTIN3, SEPTIN4-AS1, SEPTIN7P13, SEPTIN8, SEPTIN9, SERAC1, SERF2, SERINC2, SERINC4, SERPINB8, SERPINE1, SERPINE2, SERPINF1, SERPINI1,
SERTAD1, SERTAD2, SERTAD3, SERTAD3-AS1, SETD1A, SETD1B, SETD2, SETD5, SETDB1, SETDB2, SETX, SEZ6L2, SF3A3, SF3B4, SF3B5, SF3B6, SFR1, SFSWAP, SFT2D3, SFTPC, SFXN2, SGCA, SGIP1, SGK1, SGK3,
SGPP1, SGTA, SGTB, SH2B1, SH2D3C, SH2D5, SH3BGRL, SH3BGRL3, SH3BP1, SH3BP2, SH3D19, SH3GL2, SH3KBP1, SH3RF1, SH3RF2, SH3RF3, SHANK2-AS3, SHB, SHBG, SHC1, SHC4, SHCBP1, SHF, SHH, SHISA2,
SHKBP1, SHLD2, SHOC2, SHQ1, SHROOM3, SIAH1, SIDT2, SIGMAR1, SIKE1, SIL1, SINHCAF, SIRAL1, SIRT1, SIRT6, SIX1, SIX5, SKA1, SKAP1, SKAP2, SKIC2, SKIC3, SKIC8, SKIDA1, SKIL, SKP2,
SLAIN1, SLC11A2, SLC12A2, SLC12A2-DT, SLC12A4, SLC12A9, SLC16A1, SLC16A10, SLC16A11, SLC16A2, SLC16A3, SLC16A6, SLC16A7, SLC17A5, SLC18A1, SLC18A3, SLC19A1, SLC19A2, SLC1A1, SLC1A3, SLC1A5, SLC22A11, SLC22A15, SLC22A23, SLC22A8,
SLC23A1, SLC24A1, SLC25A10, SLC25A11, SLC25A13, SLC25A16, SLC25A18, SLC25A19, SLC25A22, SLC25A23, SLC25A24, SLC25A26, SLC25A27, SLC25A28, SLC25A30, SLC25A35, SLC25A36, SLC25A4, SLC25A44, SLC25A45, SLC25A51, SLC26A10P, SLC26A2, SLC26A6, SLC27A3,
SLC27A4, SLC29A1, SLC2A1, SLC2A11, SLC2A4RG, SLC2A6, SLC30A10, SLC30A3, SLC35A2, SLC35A3, SLC35A4, SLC35B1, SLC35B2, SLC35C1, SLC35D1, SLC35D4, SLC35E1, SLC35E4, SLC35F1, SLC35F3, SLC35G1, SLC35G2, SLC36A1, SLC37A1, SLC37A3,
SLC38A1, SLC38A12, SLC38A6, SLC38A9, SLC39A1, SLC39A11, SLC39A13, SLC39A14, SLC39A2, SLC39A3, SLC39A6, SLC39A8, SLC3A2, SLC41A1, SLC41A2, SLC43A1, SLC44A1, SLC44A2, SLC46A1, SLC49A3, SLC49A4, SLC4A1, SLC50A1, SLC5A6, SLC60A1,
SLC61A1, SLC66A2, SLC67A1, SLC68A1, SLC6A3, SLC6A8, SLC6A9, SLC71A3P, SLC7A11, SLC7A2, SLC7A7, SLC8A2, SLC9A1, SLC9A6, SLC9A7P1, SLC9D1, SLCO3A1, SLCO4C1, SLF1, SLF2, SLFN11, SLIT2, SLMAP, SLTM, SMAD1,
SMAD2, SMAD3, SMAD3-AS1, SMAD5, SMAD7, SMAP1, SMAP2, SMARCC2, SMARCD2, SMARCD3, SMG5, SMG6, SMG8, SMIM10, SMIM13, SMIM14, SMIM14-DT, SMIM45, SMIM5, SMIM7, SMKR1, SMNDC1, SMOX, SMPD2, SMPDL3B,
SMTNL2, SMYD4, SNAI2, SNAP25-AS1, SNAP29, SNAP91, SNCA, SNCAIP, SNCAIP-AS3, SNCG, SND1, SNF8, SNHG21, SNHG32, SNHG4, SNHG5, SNHG7, SNORA13, SNORA14B, SNORA17A, SNORA17B, SNORA18, SNORA21, SNORA48, SNORA74C-1,
SNORA74D, SNORA77B, SNORA80C, SNORA80D, SNORD13, SNORD42B, SNORD48, SNORD5, SNORD54, SNRNP35, SNRPC, SNRPD1, SNTB1, SNUPN, SNW1, SNX16, SNX18, SNX27, SNX29, SNX33, SNX4, SOAT1, SOAT2, SOCS1, SOCS2,
SOCS3-DT, SOCS4, SON, SORBS1, SORBS2, SORL1-AS1, SOX13, SOX2, SOX2-OT, SOX5, SP2, SP3, SP7, SPACA5, SPACA6, SPACA6-AS1, SPAG1, SPAG4, SPAG7, SPAG8, SPAG9, SPATA13, SPATA17, SPATA24, SPATS2,
SPC24, SPCS1, SPCS3-AS1, SPECC1, SPECC1-DT, SPEN, SPG11, SPHK1, SPHK2, SPINK4, SPIRE1, SPMAP2L, SPMIP2, SPMIP6, SPNS1, SPOCK2, SPP1, SPPL2A, SPPL2B, SPRED2, SPRY1, SPRY2, SPRY3, SPRY4, SPRYD4,
SPSB1, SPTAN1, SPTB, SPTBN1, SPTBN4, SPTBN5, SPTY2D1, SPX, SQSTM1, SRCIN1, SREBF1, SREBF2, SRF, SRM, SRP54, SRRD, SRRM1, SRRM2, SRRM5, SRRT, SRSF1, SRSF10, SRSF11, SRSF2, SRSF4,
SS18, SSBP1, SSBP2, SSBP3, SSBP4, SSC4D, SSC5D, SSPN, SSPOP, SSX2IP, ST20, ST20-MTHFS, ST3GAL1, ST3GAL2, ST3GAL5, ST6GALNAC2, ST7-AS2, ST7-OT4, ST7L, ST8SIA1, ST8SIA2, ST8SIA4, STAG2, STAM, STAM-DT,
STAMBP, STAMBPL1, STAR, STARD10, STARD13, STARD4, STARD5, STARD7, STAT1, STAT3, STAT5A, STAT5B, STAT6, STAU2, STBD1, STC1, STC2, STEAP1, STEAP2, STEAP2-AS1, STEAP3, STIM1, STING1, STK16, STK25,
STK32A, STK35, STK36, STK38, STKLD1, STMN3, STMN4, STMND1, STON1, STON1-GTF2A1L, STON2, STOX1, STOX2, STPG1, STPG3, STRA6, STRADB, STRBP, STRN3, STUB1, STX11, STX12, STX17, STX1A, STX3,
STX5-DT, STX6, STX8, STXBP5, STXBP5-AS1, STXBP5L, STXBP6, STYK1, SUB1, SUCLA2, SUGT1, SUGT1-DT, SUGT1P3, SULF1, SULF2, SULT1C2, SUN1, SUPT16H, SUPT5H, SUPV3L1, SURF1, SURF4, SURF6, SUSD4, SUV39H1,
SUV39H2, SV2A, SVOP, SWI5, SWT1, SYCE1L, SYCE2, SYCP2L, SYDE2, SYNC, SYNE2, SYNGAP1, SYNGR2, SYNGR3, SYNJ1, SYNJ2BP, SYNJ2BP-COX16, SYNPO, SYNPO2, SYNRG, SYP, SYPL1, SYS1, SYS1-DBNDD2, SYT1,
SYT11, SYT17, SYT3, SYT6, SYT8, SYTL1, SYTL2, SYVN1, SZRD1, TAB2, TAC1, TACC2, TACR1, TAF1, TAF10, TAF11, TAF13, TAF1D, TAF3, TAF5L, TAF6, TAF8, TAF9B, TAGLN2, TALDO1,
TAMALIN, TANC1, TARBP2, TARDBP, TARS1, TARS2, TAS1R1, TAS1R3, TAT-AS1, TATDN2, TBC1D10A, TBC1D10B, TBC1D14, TBC1D30, TBCA, TBCB, TBCC, TBK1, TBKBP1, TBL1X, TBL1XR1, TBL3, TBP, TBPL1, TBX18,
TBXA2R, TC2N, TCAF1, TCEA2, TCEA3, TCEAL4, TCEANC2, TCF12, TCF19, TCF4, TCF7, TCF7L2, TCN2, TCP1, TCP11L1, TCP11L2, TDRD7, TDRKH, TDRKH-AS1, TEAD1, TECPR1, TECPR2, TEDC2-AS1, TEF, TEFM,
TENM4, TENT2, TENT4B, TENT5C-DT, TEP1, TERF1, TERF2, TES, TET3, TEX14, TEX261, TEX264, TEX38, TFAP2A, TFAP4, TFEB, TFG, TFIP11, TFIP11-DT, TFPT, TGDS, TGFB1, TGFB3, TGFBI, TGFBR2,
TGFBRAP1, TGIF1, TGILR, THADA, THAP12, THAP5, THAP7, THAP7-AS1, THAP8, THEM4, THNSL1, THOC1, THOC3, THRAP3, THSD1, THSD4, THTPA, THUMPD3-AS1, TIALD, TIAM1, TIAM2, TICAM2, TIFA, TIGD1, TIGD4,
TIGD6, TIGD7, TIMM10, TIMM17B, TIMM29, TIMM44, TIMM50, TIMM8B, TIMP2, TIPARP, TIPRL, TJAP1, TJP3, TK1, TLCD1, TLCD3A, TLCD5, TLE1, TLE1-DT, TLE2, TLE4, TLE6, TLK2, TLL1, TLN2,
TLR3, TLR5, TLX1, TLX1NB, TM2D1, TM2D3, TM7SF3, TM9SF1, TM9SF4, TMBIM4, TMCC2, TMCC3, TMCO4, TMED1, TMED2, TMEFF2, TMEM105, TMEM106B, TMEM109, TMEM116, TMEM117, TMEM120B, TMEM121, TMEM123, TMEM126B,
TMEM127, TMEM130, TMEM131L, TMEM132B, TMEM132E, TMEM132E-DT, TMEM134, TMEM145, TMEM147, TMEM147-AS1, TMEM14B, TMEM14C, TMEM150A, TMEM177, TMEM184A, TMEM187, TMEM191A, TMEM191C, TMEM198, TMEM200C, TMEM208, TMEM219, TMEM229B, TMEM231, TMEM242,
TMEM243, TMEM246-AS1, TMEM248, TMEM25, TMEM250, TMEM255A, TMEM255B, TMEM256, TMEM259, TMEM263, TMEM263-DT, TMEM267, TMEM274P, TMEM30A-DT, TMEM37, TMEM38A, TMEM44, TMEM45A, TMEM50A, TMEM59, TMEM59L, TMEM63A, TMEM63C, TMEM64, TMEM65,
TMEM69, TMEM72, TMEM79, TMEM91, TMEM94, TMEM9B, TMPRSS3, TMSB15A, TMT1B, TMTC1, TMUB2, TNC, TNFAIP2, TNFAIP8, TNFRSF10B, TNFRSF11B, TNFRSF19, TNFSF12, TNFSF13, TNIK, TNIP2, TNK2, TNKS, TNNI2, TNNT2,
TNPO3, TNS2, TNS2-AS1, TOB1, TOE1, TOGARAM2, TOM1L1, TOM1L2, TOMM20, TOMM6, TOP1MT, TOP6BL, TOPBP1, TP53BP1, TP53I13, TP73, TPBG, TPCN1, TPD52, TPD52L1, TPD52L2, TPH2, TPI1P2, TPK1, TPM1,
TPM4, TPP1, TPP2, TPR, TPRA1, TPT1, TRA2B, TRABD, TRADD, TRAF3IP2, TRAF3IP2-AS1, TRAF4, TRAF6, TRAFD1, TRAK1, TRAK2, TRAM1, TRAPPC10, TRAPPC2, TRAPPC2L, TRAPPC3, TRAPPC6A, TRAPPC9, TRAV35, TRAV8-2,
TRAV8-4, TRCG1P, TRERF1, TRGV1, TRGV7, TRIAP1, TRIB1, TRIB3, TRIM15, TRIM2, TRIM25, TRIM26, TRIM28, TRIM32, TRIM36, TRIM37, TRIM38, TRIM41, TRIM46, TRIM47, TRIM52, TRIM6, TRIM6-TRIM34, TRIM62, TRIM67,
TRIM69, TRIM7, TRIM8, TRIM9, TRIO, TRIP10, TRIP11, TRIP6, TRIT1, TRMT11, TRMT112, TRMT1L, TRMT2A, TRMT44, TRMT5, TRMT61A, TRMT61B, TRMU, TRO, TRPC1, TRPC4, TRPV2, TSC2, TSC22D1, TSC22D1-AS1,
TSC22D2, TSC22D3, TSC22D4, TSEN15, TSEN2, TSEN34, TSHZ2, TSHZ3, TSKU, TSKU-AS1, TSPAN10, TSPAN12, TSPAN13, TSPAN15, TSPAN19, TSPAN3, TSPAN31, TSPAN33, TSPAN5, TSPAN9, TSPOAP1-AS1, TSR2, TST, TSTD2, TTBK1,
TTC13, TTC19, TTC21A, TTC21B, TTC23, TTC23L, TTC23L-AS1, TTC3, TTC32, TTC33, TTC36-AS1, TTC38, TTC39A, TTC39B, TTC6, TTC7A, TTC9, TTC9-DT, TTC9B, TTI1, TTI2, TTL, TTLL5, TTLL6, TTLL7,
TUBA1A, TUBA1B, TUBA4A, TUBB2B, TUBB4A, TUBB4B, TUBD1, TUBE1, TUBG1, TUBG2, TUBGCP5, TUBGCP6, TUFM, TUSC2, TUT4, TUT7, TWF2, TWF2-DT, TXLNA, TXLNB, TXN, TXNDC11, TXNDC12, TXNDC15, TXNDC9,
TXNIP, TXNL1, TXNRD2, TYK2, TYMS, TYMSP2, TYRO3, TYRP1, TYSND1, TYW1, U2SURP, U2SURP-AS1, U3, U47924.1, U62317.2, UACA, UAP1L1, UBA1, UBA2, UBA52, UBA6, UBA6-DT, UBAC1, UBAC2-AS1, UBAP2,
UBAP2L, UBB, UBC, UBE2D3, UBE2G1, UBE2H, UBE2K, UBE2L5, UBE2M, UBE2O, UBE2Q1, UBE2Q2, UBE2Q2P1, UBE2QL1, UBE2V1P10, UBE2V1P4, UBE2W, UBE3C, UBE3D, UBE4A, UBE4B, UBOX5, UBP1, UBR1, UBR4,
UBR7, UBTF, UBXN1, UCHL3, UCHL5, UCP2, UFC1, UFSP2, UGGT1, UGP2, UHRF1, UHRF2, UIMC1, ULBP1, ULK4, UNC13D, UNC5B, UNC5B-AS1, UNC5C, UNC79, UPF3A, UPP1, UPP2, UQCC3, UQCC6,
UQCR10, UQCRC1, URB2, URGCP, URI1, UROD, USE1, USF1, USF2, USHBP1, USP11, USP16, USP2-AS1, USP20, USP31, USP32, USP33, USP36, USP39, USP42, USP43, USP48, USP5, USP53, USP7,
USP7-AS1, USP9X, USPL1, UTP15, UTP23, UTRN, UVRAG, VAC14, VAMP1, VAMP2, VAMP3, VAMP7, VAMP8, VANGL1, VAPA, VAT1, VCL, VDAC2, VEPH1, VEZF1, VEZT, VGLL3, VGLL4, VIM, VIM-AS1,
VIPAS39, VKORC1, VLDLR-AS1, VMA22, VMAC, VMP1, VOPP1, VPS13B, VPS13B-DT, VPS13C, VPS16, VPS26BP1, VPS29, VPS33A, VPS35L, VPS36, VPS37A, VPS50, VPS51, VPS72, VRK3, VSIG10, VTN, VTRNA1-2, VTRNA1-3,
VWA3B, VWA5A, VWA5B1, VWA5B2, VWA7, VWC2L, VWDE, VXN, WAC, WAPL-DT, WASHC5, WBP11, WBP2, WBP4, WDFY3, WDFY3-AS2, WDFY4, WDHD1, WDR12, WDR17, WDR20, WDR25, WDR26, WDR3, WDR35,
WDR36, WDR37, WDR38, WDR4, WDR41, WDR44, WDR45, WDR45B, WDR49, WDR54, WDR55, WDR62, WDR7, WDR70, WDR74, WDR76, WDR89, WDR90, WDTC1, WEE1, WEE2-AS1, WEE2P1, WFDC21P, WFDC3, WHR1,
WHRN, WIPF2, WIZ, WNT10A, WNT11, WNT3A, WNT5A, WNT5B, WNT7A, WNT9B, WRNIP1, WSCD1, WSCD2, WTAPP1, WWP2, XIST, XKR4, XKR6, XKRX, XNDC1N, XPO5, XPO6, XPO7, XRCC1, XXYLT1,
YAF2, YAP1, YARS1, YBX3, YEATS4, YOD1, YPEL3, YPEL3-DT, YPEL5, YRDC, YTHDF1, YTHDF2, YWHAE, YWHAQ, YWHAZ, YY1AP1, Y_RNA, Z69720.1, Z82244.2, ZAR1L, ZBED3, ZBED3-AS1, ZBTB1, ZBTB10, ZBTB11-AS1,
ZBTB12, ZBTB14, ZBTB18, ZBTB2, ZBTB21, ZBTB25, ZBTB35, ZBTB38, ZBTB4, ZBTB40, ZBTB42, ZBTB47, ZBTB7C, ZBTB8B, ZC3H10, ZC3H12A, ZC3H12C, ZC3H18, ZC3H3, ZC3H7A, ZC4H2, ZCCHC12, ZCCHC2, ZCCHC8, ZCRB1,
ZDHHC12, ZDHHC13, ZDHHC17, ZDHHC1P1, ZDHHC2, ZDHHC21, ZDHHC22, ZDHHC24, ZDHHC4, ZDHHC8, ZDHHC9, ZEB1, ZEB1-AS1, ZEB2, ZEB2-AS1, ZFAND1, ZFAND4, ZFHX2, ZFP30, ZFP62, ZFP69B, ZFP91, ZFPL1, ZFPM1-AS1, ZFPM2,
ZFTRAF1, ZFYVE16, ZFYVE19, ZFYVE26, ZFYVE28, ZFYVE9, ZGRF1, ZHX3, ZIC2, ZIK1, ZKSCAN2, ZKSCAN5, ZKSCAN8, ZMAT3, ZMIZ1-AS1, ZMPSTE24, ZMYM4, ZMYND12, ZMYND8, ZNF10, ZNF106, ZNF133, ZNF136, ZNF138, ZNF165,
ZNF180, ZNF182, ZNF19, ZNF200, ZNF217, ZNF219, ZNF224, ZNF225, ZNF226, ZNF227, ZNF23, ZNF230, ZNF230-DT, ZNF233, ZNF239, ZNF25-DT, ZNF250, ZNF26, ZNF263, ZNF276, ZNF280D, ZNF282, ZNF284, ZNF285, ZNF287,
ZNF30, ZNF318, ZNF321P, ZNF324B, ZNF331, ZNF33A, ZNF33B, ZNF34, ZNF341-AS1, ZNF346, ZNF354C, ZNF37A, ZNF383, ZNF384, ZNF391, ZNF395, ZNF396, ZNF407-AS1, ZNF420, ZNF425, ZNF431, ZNF436-AS1, ZNF438, ZNF446, ZNF451,
ZNF461, ZNF484, ZNF488, ZNF490, ZNF491, ZNF497, ZNF500, ZNF501, ZNF503-AS1, ZNF510, ZNF516, ZNF516-AS1, ZNF518A, ZNF521, ZNF529, ZNF529-AS1, ZNF540, ZNF555, ZNF558, ZNF561-AS1, ZNF566, ZNF566-AS1, ZNF568, ZNF569, ZNF57,
ZNF570, ZNF575, ZNF576, ZNF580, ZNF581, ZNF585B, ZNF587B, ZNF589, ZNF594, ZNF594-DT, ZNF597, ZNF607, ZNF608, ZNF609, ZNF622, ZNF627, ZNF628, ZNF644, ZNF652-AS1, ZNF654, ZNF678, ZNF689, ZNF696, ZNF697, ZNF70,
ZNF700, ZNF708, ZNF711, ZNF714, ZNF721, ZNF724, ZNF730, ZNF738, ZNF74, ZNF75A, ZNF770, ZNF775, ZNF778, ZNF79, ZNF790, ZNF791, ZNF799, ZNF800, ZNF829, ZNF83, ZNF839, ZNF843, ZNF850, ZNF850-DT, ZNF860,
ZNF862, ZNF875, ZNF891, ZNF892, ZNHIT1, ZNRF2, ZNRF3, ZP3, ZRANB3, ZSCAN12, ZSCAN16-AS1, ZSCAN2, ZSCAN25, ZSCAN31, ZSWIM1, ZSWIM6, ZSWIM7, ZSWIM9, ZYX, ZZZ3
